Gene set: Sin Nombre virus glycoprotein precursor (gene: GPC)
Species: Homo sapiens
Database: Enrichr library Virus-Host PPI P-HIPSTer 2020
Set type: human proteins that interact, or are predicted to interact, with a virus or viral protein
Resource: http://phipster.org/

Genes (26):
- ATM (ATM serine/threonine kinase)
- B2M (beta-2-microglobulin)
- BRCA1 (BRCA1 DNA repair associated)
- CD8A (CD8 subunit alpha)
- ELAVL1 (ELAV like RNA binding protein 1)
- ESR1 (estrogen receptor 1)
- FN1 (fibronectin 1)
- GRB2 (growth factor receptor bound protein 2)
- ITGA4 (integrin subunit alpha 4)
- LILRB1 (leukocyte immunoglobulin like receptor B1)
- LILRB2 (leukocyte immunoglobulin like receptor B2)
- MDM2 (MDM2 proto-oncogene)
- SFN (stratifin)
- SMAD3 (SMAD family member 3)
- SRC (SRC proto-oncogene, non-receptor tyrosine kinase)
- STAT1 (signal transducer and activator of transcription 1)
- STAT3 (signal transducer and activator of transcription 3)
- TERF1 (telomeric repeat binding factor 1)
- TERF2 (telomeric repeat binding factor 2)
- VCAM1 (vascular cell adhesion molecule 1)
- YWHAB (tyrosine 3-monooxygenase/tryptophan 5-monooxygenase activation protein beta)
- YWHAE (tyrosine 3-monooxygenase/tryptophan 5-monooxygenase activation protein epsilon)
- YWHAG (tyrosine 3-monooxygenase/tryptophan 5-monooxygenase activation protein gamma)
- YWHAH (tyrosine 3-monooxygenase/tryptophan 5-monooxygenase activation protein eta)
- YWHAQ (tyrosine 3-monooxygenase/tryptophan 5-monooxygenase activation protein theta)
- YWHAZ (tyrosine 3-monooxygenase/tryptophan 5-monooxygenase activation protein zeta)
